SAMD4A (Homo sapiens): relations recorded in MSigDB transcription factor motif sets

SAMD4A has its expression controlled by SP1; STAT5A.